Organism: Homo sapiens
Source: miEAA, NPInter mature

microRNAs (1):
hsa-miR-106a-3p

microRNA set: RP11-466F5.8
